SB-376715
Homo sapiens, Probes & Drugs

Targets (4):
- GSK3B (glycogen synthase kinase 3 beta): biochemical pActivity 6.67
- STK10 (serine/threonine kinase 10): biochemical pActivity 6.25
- GSK3A (glycogen synthase kinase 3 alpha): biochemical pActivity 6.67
- SLK (STE20 like kinase): inhibitor; biochemical pActivity 6.03
